A2-type glycerophospholipase activity
Candida tropicalis MYA-3404, Gene Ontology annotations

A glycerophospholipase activity that cleaves the fatty acid attached to the sn-2 position of the glycerol group of a glycerophospholipid. Substrates include phosphatidylcholine, phosphatidylethanolamine, choline plasmalogen and phosphatides.

Identifier: GO:0004623
Synonyms: phospholipase A2 activity
Parent terms: is a glycerophospholipase activity; is a carboxylic ester hydrolase activity
Aspect: molecular function
Evidence codes: IEA electronic annotation

Genes annotated directly (1):
- PLB5 (Plb5p): enables, IEA
